Organism: Mus musculus
Source: Gene Ontology annotations
Aspect: biological process
Evidence codes: IEA electronic annotation; IMP mutant phenotype; ISO sequence orthology

Genes annotated directly (3):
- Madcam1 (mucosal vascular addressin cell adhesion molecule 1): involved in, IEA
- Ptgdr2 (prostaglandin D2 receptor 2): involved in, ISO
- Jam2 (junction adhesion molecule 2): involved in, IMP PMID:12239159; IEA; ISO

Further genes annotated to more specific terms (44):
- Nedd9 (neural precursor cell expressed, developmentally down-regulated gene 9)
- Tnfsf4 (tumor necrosis factor (ligand) superfamily, member 4)
- Il4 (interleukin 4)
- Ccr7 (C-C motif chemokine receptor 7)
- Ccl21a (C-C motif chemokine ligand 21 (serine))
- Itga4 (integrin alpha 4)
- Ccl27a (C-C motif chemokine ligand 27A)
- Cxcl13 (C-X-C motif chemokine ligand 13)
- Selenok (selenoprotein K)
- Cxcl14 (C-X-C motif chemokine ligand 14)
- Spn (sialophorin)
- Ptk2b (PTK2 protein tyrosine kinase 2 beta)
- Adam8 (a disintegrin and metallopeptidase domain 8)
- Itgb3 (integrin beta 3)
- Ccr2 (C-C motif chemokine receptor 2)
- Cxcl10 (C-X-C motif chemokine ligand 10)
- Adam10 (a disintegrin and metallopeptidase domain 10)
- Pycard (PYD and CARD domain containing)
- Cxcl12 (C-X-C motif chemokine ligand 12)
- Dock8 (dedicator of cytokinesis 8)
- Ccl3 (C-C motif chemokine ligand 3)
- Med23 (mediator complex subunit 23)
- Fadd (Fas associated via death domain)
- Tnfsf14 (tumor necrosis factor (ligand) superfamily, member 14)
- Oxsr1 (oxidative-stress responsive 1)
- Tnfrsf14 (tumor necrosis factor receptor superfamily, member 14 (herpesvirus entry mediator))
- P4hb (prolyl 4-hydroxylase, beta polypeptide)
- Ccl5 (C-C motif chemokine ligand 5)
- Stk39 (serine/threonine kinase 39)
- Cd99l2 (CD99 antigen-like 2)
- Aif1 (allograft inflammatory factor 1)
- Lgals9 (lectin, galactose binding, soluble 9)
- Wnk1 (WNK lysine deficient protein kinase 1)
- Abl1 (Abl proto-oncogene 1, non-receptor tyrosine kinase)
- Wnt5a (WNT family member 5A)
- Xcl1 (chemokine (C motif) ligand 1)
- Tmem102 (transmembrane protein 102)
- Ccl20 (C-C motif chemokine ligand 20)
- Abl2 (ABL proto-oncogene 2, non-receptor tyrosine kinase)
- App (amyloid beta precursor protein)
- Ascl2 (achaete-scute family bHLH transcription factor 2)
- Rhoa (ras homolog family member A)
- Adam17 (a disintegrin and metallopeptidase domain 17)
- Ccl7 (C-C motif chemokine ligand 7)

GO term: positive regulation of lymphocyte migration
Any process that activates or increases the frequency, rate or extent of lymphocyte migration.
Identifier: GO:2000403
Parent terms: is a positive regulation of mononuclear cell migration; is a regulation of lymphocyte migration
Regulates: positively regulates lymphocyte migration
Child terms with annotated genes: positive regulation of lymphocyte chemotaxis (21); positive regulation of T cell migration (38)
